Gene-disease associations from all sources, text mining included, DisGeNET
Organism: Homo sapiens

Hyposerinemia: PSPH, PHGDH, PSAT1
Hyposmolality syndrome: TRPM3
Hypospadias 1, X-Linked: AR
Hypospadias 2, X-Linked: MAMLD1
Hypospadias, Hypertelorism, Upper Lid Coloboma, and Mixed-Type Hearing Loss: CDH11
Hypospadias, balanic: HOXA13, MTM1, MKKS, MAMLD1, MYMK
Hyposplenism: AIRE
Hypotensive episode: KNG1
Hypotestosteronism: NGF
Hypothalamic diabetes insipidus: AVP
Hypothalamic hypothyroidism: TRH, NF2, PDGFB, SMARCB1, SUFU
Hypothalamic luteinizing hormone-releasing hormone deficiency: LHX3
Hypothalamic obesity: CNR1, GCG, HSD11B1, MC4R, METAP2
Hypothalamic-pituitary-adrenal axis dysfunction: APOE
Hypothyroid Goiter: TG, DUOX2
Hypothyroidism in children: IRF6, TSHR, HT
Hypothyroidism in pregnancy: PDE8B
Hypothyroidism, Congenital, Nongoitrous, 4: TSHB, TSHR
Hypothyroidism, Thyroidal, With Spiky Hair And Cleft Palate: FOXE1, BCHE
Hypotonia, speech impairment, severe cognitive delay syndrome: UNC80
Hypotonic bladder disorder: ACTA2
Hypotonic dehydration: CFTR
Hypotrichosis And Recurrent Skin Vesicles: DSC3, DSC2
Hypotrichosis Simplex of Scalp: CDSN, KRT74, PSORS1C1
Hypotrichosis, lymphedema, telangiectasia, renal defect syndrome: SOX18
Hypotrophy of the small hand muscles: NEFL, KANSL1
Hypotropia: PHOX2A, MYF5
Hypouricemia, Renal, 2: SLC2A9, SLC2A6
Hypovolemic Shock: AVP
Hypoxic Brain Damage: ITPR1, ITPR2
Hypoxic respiratory failure: ACE, COPD
Hysteria: ABO, IMPACT
Hysteromyoma: ANXA2, MYOCD
ICHTHYOSIFORM ERYTHRODERMA, CONGENITAL, NONBULLOUS, 1: ALOX12B, ALOXE3
ICHTHYOSIS EXFOLIATIVA: SERPINB8, CSTA, KRT2, KRT1
ICHTHYOSIS HISTRIX, CURTH-MACKLIN TYPE: KRT1
ICHTHYOSIS, CONGENITAL, AUTOSOMAL RECESSIVE 10: PNPLA1
ICHTHYOSIS, CONGENITAL, AUTOSOMAL RECESSIVE 12: CASP14
ICHTHYOSIS, CONGENITAL, AUTOSOMAL RECESSIVE 13: SDR9C7
ICHTHYOSIS, CONGENITAL, AUTOSOMAL RECESSIVE 14: SULT2B1
